r5 part of ventral lateral lemniscal nucleus
Mus musculus, Enrichr library Allen Brain Atlas

Set type: genes expressed above or below the brain average in a brain structure
Resource: http://www.brain-map.org/

Up-regulated or higher (301):
Fars2, Rwdd2b, Cisd2, Tmub1, Cd4, Mpv17l2, Slamf7, Rab7b, Mfsd6l, Il1rl1, Trem2, Cyp1b1, Sowahd, Ung, Hsd3b2, Rgl2, Nrg4, Enox2, Eaf2, Mme, Zscan21, Ttll9, Dhdh, Cmtm3, Ccdc137,
Tmem37, Topbp1, Pum1, Agmat, Bcs1l, Pomt1, Stambpl1, Col9a1, Insl5, Prap1, Lgsn, Arhgap24, Tsks, Letmd1, Bcl2l10, Slc7a2, Trib3, Ccrl2, Golt1a, Wnt8b, Tmprss3, Alkbh4, Pip, Ccdc116, mt-Nd3,
Trmt11, Pcgf6, Dbp, Cd72, Tnni1, Krt25, Mapkap1, Calcb, Itga1, Arhgap22, Cdx4, Cnga2, Chpt1, Immp2l, Nod1, Mogs, Zfp511, Tsfm, Nudt7, C15ORF39, Acsm5, Tatdn1, Casp8, Kcnh6, Cdv3,
Adamtsl5, Katnip, Elof1, Ccs, Adat2, Kctd15, Pax7, Them5, Xkr9, Scp2, Zfp263, Afm, Smpd2, Abhd11, Meig1, Tmem53, Adam9, Tbc1d2, Atp8b1, Accs, Txndc17, Serpind1, Shh, Mep1a, Brix1,
Clpb, Stat1, Gngt2, Il17rb, Cdhr3, Gpn3, Slc33a2, Fgd6, Gstm4, Arrdc5, Itpripl1, Btc, Wdr76, Galk1, Ninj2, Clec4a2, TPD52L3, Shroom1, Kat2b, Bpi, Mthfd2, Prss37, Gtf3c5, Flnc, Pafah2,
Ubqlnl, Dnai7, Nfil3, Tmem150b, Syt15, Cyp1a2, Cplx4, Hsd17b2, Matn1, Wnt10b, G2e3, Cdcp2, Rps13, Parvg, Ccdc8, Rnaseh2a, Wee2, Prokr2, Siah3, Adh7, Lysmd1, Folr1, Phf23, Spsb2, Vsig10l,
Nat1, Rassf6, Crp, Tasp1, Sbno2, Nup42, Mlana, Gtf2a2, Ankrd49, Vac14, Pgr, Cfb, Tmprss5, Cyb5d1, Prr5, Pglyrp2, Elovl5, Ints9, Igf2bp3, Cpa1, Slc16a10, Or11h6, Ccl28, Klhl24, Dpagt1,
Tbx6, Slc28a2, Cd200r1, Wdr46, Pfn3, Upf3b, Stk11ip, Ppp1r3g, Pappa, Pard6g, Adm, P2ry2, Nme6, Acoxl, Krt13, Cln3, Rhog, Ldhc, Nutf2, Caskin2, Tmem125, Glra4, Ccl22, Fancc, Unc119,
Icam4, Samd3, C10ORF128, Hsf2bp, Prelid3b, Col14a1, Ppl, Trim21, Ddit4l, Lmo1, Irak3, Slc2a5, Mmp11, Baiap2l1, Popdc3, Syk, Il10ra, Zfp750, Samd11, Tnfsf14, Vangl2, Fbp1, Dlgap5, Nek5, Fkbp11,
Oma1, Spaca7, Lama3, Hspb2, Tmem219, C8ORF33, Smurf1, Gcnt1, Cd302, Cox16, Muc13, Nudt1, Aspn, Klhl15, LOC390937, Cav1, Erich1, Rhebl1, Tnni3, Mrpl12, Dhx34, Fam89b, Itga3, Rcbtb2, Neurog1,
Hmox1, Mab21l1, Sgca, Emg1, Plaat3, Hfe, Slc2a4, UGT1A3, Gfra4, Gcgr, Bfsp2, Mrps2, B3galt4, Trdn, Sack1b, C10ORF10, Colec10, Gsdme, Mrps35, Lair1, Relb, Creb3l3, Snx20, Evi2a, B3gnt7,
Traf1, Tmem207, Nsun3, Fcgr2b, Oas1b, Lrriq4, Rtbdn, Oaz2, Tfb1m, Emilin2, Fance, Vezf1, Spp1, N4bp2, Rasl10a, Ptpmt1, Cdk15, Stk24, Lsm2, Gsta3, Ocm, Il36a, MZT2A, Lipc, Lrat,
Fes

Down-regulated or lower (300):
Acvr1b, Acvr2b, Adam18, Adam20, Adamts20, Adamtsl1, Agbl1, Aimp1, Ajap1, Aknad1, Akr7a5, Ankrd60, Ap3m2, Aplp2, Aqp3, Arfgap2, Arhgef16, Ark2c, Arl6ip5, Armc10, As3mt, Atp13a1, Atp6v0a2, B4galt4, Bbx,
Bpnt2, Brcc3, Brd2, C11ORF74, C17ORF98, C4ORF17, C5ORF34, C6ORF15, C6ORF163, C8ORF76, Casp7, Ccdc117, Ccdc138, Ccdc90b, Cdc6, Cdk5rap3, Cept1, Chchd4, Chrac1, Cip2a, Clcn1, Clk4, Clmn, Clp1, Cnpy4,
Cnst, Cog3, Cog4, Colgalt1, Csnk2a2, Cstf3, Cth, CTRB2, Ctsf, Ctsg, Cul1, Cyld, Dclre1a, Dctn4, Ddost, Ddx11, Ddx6, Deup1, Dip2a, Dnm1, Dnm2, Dpy19l3, Drap1, Dtl, Dus4l,
Eif5a, Ephx3, Erbin, Ergic1, Esr2, Fam110d, Fam161a, Fam174a, Fam53c, Fap, Fbxl19, Fgf13, Foxn2, Fsd2, Fuca1, Fut9, Fxyd3, Gabra2, Gabrg3, Ganab, Garin1b, Gas2l1, Gatad1, Gbe1, Gdpd1,
Gipr, Gk, Glce, Glmn, Golga2, Gpr20, Gpr55, Grem2, Gria1, Grip1, Gtpbp1, H2ac15, Hacl2, Hnrnph3, Hpcal4, Hpse2, Hyou1, Ier3ip1, Il20, Il5ra, INS, Irak4, Itch, Itgae, Itgb6,
Jag2, Kat2a, Kbtbd2, Kctd14, Kctd20, Kdm2a, Kif27, Kl, Klf6, Kmt5b, Krt18, Kynu, Lag3, Lamc2, Lingo2, Lmbrd2, Lmtk3, LOC102288414, Lonp1, Ltbp2, Lypd5, Magee2, Man1b1, Map3k8, Mapk8ip1,
Marveld1, Mcts1, Mettl3, Mettl8, Mpdz, Mpped2, Mrpl40, Mtch1, Mthfd2l, Mtrf1l, Myh9, Ncoa3, Ngrn, Nhlrc2, Nkpd1, Nlgn1, Nlgn3, Nop2, Nop58, Npas2, Npff, Nr2c2, Nt5m, Nup210, Nus1,
Oprk1, Or2v2, Or4d6, Or6a2, Or6b1, Osbpl5, Osmr, Osr2, Otof, Otor, Palm3, Park7, Pcdhac1, Pcdhga3, Pcmtd2, Pdcd4, Pgk2, Phlpp2, Ppp1r11, Pprc1, Prdm14, Prpf38b, Prss57, Psme1, Psme3ip1,
Ptpn5, Ptpra, Rab33a, Ralgapb, Rarg, Rb1, Rbbp4, Rcvrn, Recql4, Rhot1, Rilpl2, Rnf215, Rrp15, Sar1a, Scml4, Selenon, Sema3g, Senp2, Serac1, Serp2, Set, Setd5, Setdb1, Setx, Sap130,
Sh2b1, Sh2d7, Shc2, Shox2, Sirt4, Slc25a38, Slc26a7, Slc35e3, Slc39a8, Slc46a2, Slco2a1, SLCO6A1, Smagp, Snrpd1, Snx30, Snx31, Snx33, Spg21, Sphk2, Spmap2l, Srek1, Sri, Srp72, Srsf6, Ssr4,
St13, Stk38, Ston2, Stox2, Stx5a, Syt1, Tbc1d1, Tbc1d7, Tcerg1, Teddm1a, Tex28, Tfam, Timp2, Tiparp, Tmem139, Tmem190, Tmem52, Tmem82, Tmprss11e, Tmtc3, Trim40, Trim45, Trim65, Trub2, Ttpa,
Uba2, Uhrf2, Unc5d, Urm1, Usp29, Usp34, UTP14C, Vps36, Vwc2, Washc4, Wdr17, Xcl1, Xrn1, Xrra1, Zfp207, Zfp664, Zfp668, Zfp865, Zkscan17, Zmym3, Zmym4, Zmynd8, ZNF280B, ZNF597, Sp2
